Mrpl15
Mus musculus, miEAA, miRTarBase mature

microRNAs (7):
mmu-miR-1195 mmu-miR-139-5p mmu-miR-1912-3p mmu-miR-3089-5p mmu-miR-5135 mmu-miR-742-3p mmu-miR-804
